vwd
Homo sapiens, Harmonizome dataset GeneRIF Biological Term Annotations

Set type: biological term
Association: gene-biological term associations from literature-supported statements describing functions of genes
Measurement: association by literature curation

Genes (8):
VWF ITGB3 MTHFR GP1BA F5 ADAMTS13 F8 P2RY12
